Organism: Danio rerio
Source: Alliance of Genome Resources curated wild-type expression
Aspect: zebrafish anatomy

Genes expressed here (68):
- acvr2ba (activin A receptor type 2Ba): (Adult, RNA in situ) PMID:10459865
- adam8b (ADAM metallopeptidase domain 8b): (Adult, RT-PCR) PMID:32387526; (Adult, RT-PCR) PMID:31536721
- adamts1 (ADAM metallopeptidase with thrombospondin type 1 motif, 1): (Adult, RT-PCR) PMID:32387526
- adamts8a (ADAM metallopeptidase with thrombospondin type 1 motif, 8a): (Adult, RT-PCR) PMID:31536721; (Adult, RT-PCR) PMID:32387526
- adamts9 (ADAM metallopeptidase with thrombospondin type 1 motif, 9): (Adult, RT-PCR) PMID:31536721; (Adult, RT-PCR) PMID:32387526
- alg13 (ALG13 UDP-N-acetylglucosaminyltransferase subunit): (Adult, immunohistochemistry) PMID:21842534
- ambra1a (autophagy and beclin 1 regulator 1a): (Adult, RNA in situ) PMID:37106439
- brca2 (BRCA2 DNA repair associated): (Adult, RNA in situ) PMID:21483806
- buc (bucky ball): (Adult, RT-PCR) PMID:19249209
- ca15b (carbonic anhydrase 15b): (Adult, RNA in situ) PMID:23174774
- calub (calumenin b): (Adult, RT-PCR) PMID:28634081
- ccnb1 (cyclin B1): (Adult, RNA in situ) PMID:10727871; (Adult, RT-PCR) PMID:30103945; 2 more
- celf1 (cugbp, Elav-like family member 1): (Adult, RT-PCR) PMID:18582455
- cnr1 (cannabinoid receptor 1): (Adult, western) PMID:19071191; (Adult, RNA in situ) PMID:19071191
- ctnnb1 (catenin beta 1): (Adult, RNA in situ) PMID:10727871
- dazl (deleted in azoospermia like): (Adult, RNA in situ) PMID:29507535; (Adult, RNA in situ) PMID:10727871; 1 more
- ddx4 (DEAD-box helicase 4): (Adult, RNA in situ) PMID:10727871; (Adult, RT-PCR) PMID:19249209; 2 more
- eef1a1a (eukaryotic translation elongation factor 1 alpha 1a): (Adult, RT-PCR) PMID:28634081
- ezh2 (enhancer of zeste 2 polycomb repressive complex 2 subunit): (Adult, RNA in situ) PMID:29985950
- gamt (guanidinoacetate N-methyltransferase): (Adult, RNA in situ) PMID:20409172
- gatm (glycine amidinotransferase (L-arginine:glycine amidinotransferase)): (Adult, RNA in situ) PMID:20409172
- gdf3 (growth differentiation factor 3): (Adult, RNA in situ) PMID:18582455
- gdf9 (growth differentiation factor 9): (Adult, RT-PCR) PMID:24967841
- h2af1al (H2A histone family member 1a like): (Adult, western) PMID:23946537; (Adult, RT-PCR) PMID:23946537
- h2ax (H2A.X variant histone): (Adult, RT-PCR) PMID:23946537
- hsd17b1 (hydroxysteroid 17-beta dehydrogenase 1): (Adult, RT-PCR) PMID:28634081
- ifitm5 (interferon induced transmembrane protein 5): (Adult, RNA in situ) PMID:25613417
- igf2bp3 (insulin like growth factor 2 mRNA binding protein 3): (Adult, immunohistochemistry) PMID:30103945
- insra (insulin receptor a): (Adult, RT-PCR) PMID:26853486
- insrb (insulin receptor b): (Adult, RT-PCR) PMID:26853486
- lhcgr (luteinizing hormone/choriogonadotropin receptor): (Adult, RT-PCR) PMID:32387526
- magoh (mago homolog, exon junction complex subunit): (Adult, RT-PCR) PMID:18582455
- mapre1b (microtubule-associated protein, RP/EB family, member 1b): (Adult, immunohistochemistry) PMID:30103945
- mir202 (microRNA 202): (Adult, RT-PCR) PMID:28765643; (Adult, RNA in situ) PMID:28765643
- mmp2 (matrix metallopeptidase 2): (Adult, RT-PCR) PMID:32387526; (Adult, RT-PCR) PMID:31536721
- mmp9 (matrix metallopeptidase 9): (Adult, RT-PCR) PMID:31536721; (Adult, RT-PCR) PMID:32387526
- npm2a (nucleophosmin/nucleoplasmin, 2a): (Adult, RT-PCR) PMID:30419815
- npm2b (nucleophosmin/nucleoplasmin, 2b): (Adult, RT-PCR) PMID:30419815
- nup214 (nucleoporin 214): (Adult, RNA in situ) PMID:31186352
- org (oogenesis-related gene): (Adult, RT-PCR) PMID:18817964; (Adult, RNA in situ) PMID:18817964
- paqr7b (progestin and adipoQ receptor family member VII, b): (Juvenile:Days 45-89, western) PMID:18957293; (Juvenile:Days 45-89, immunohistochemistry) PMID:18957293; 1 more
- paqr8 (progestin and adipoQ receptor family member VIII): (Juvenile:Days 45-89, RT-PCR) PMID:18957293; (Juvenile:Days 45-89, immunohistochemistry) PMID:18957293; 1 more
- pcgf1 (polycomb group ring finger 1): (Adult, RNA in situ) PMID:29985950
- pcgf5a (polycomb group ring finger 5a): (Adult, RNA in situ) PMID:29985950
- pcgf5b (polycomb group ring finger 5b): (Adult, RNA in situ) PMID:29985950
- pglyrp2 (peptidoglycan recognition protein 2): (Adult, RNA in situ) PMID:17892854; (Adult, immunohistochemistry) PMID:17892854
- pglyrp5 (peptidoglycan recognition protein 5): (Adult, immunohistochemistry) PMID:17892854
- pglyrp6 (peptidoglycan recognition protein 6): (Adult, immunohistochemistry) PMID:17892854
- pgr (progesterone receptor): (Adult, western) PMID:19741205; (Adult, western) PMID:32387526; 4 more
- pgrmc1 (progesterone receptor membrane component 1): (Adult, RT-PCR) PMID:28634081; (Adult, RNA in situ) PMID:25720537; 1 more
- pgrmc2 (progesterone receptor membrane component 2): (Adult, RT-PCR) PMID:31301284
- pou5f3 (POU domain, class 5, transcription factor 3): (Adult, RNA in situ) PMID:10727871; (Adult, RNA in situ) PMID:21483806; 1 more
- pum1 (pumilio RNA-binding family member 1): (Adult, immunohistochemistry) PMID:30103945
- pum2 (pumilio RNA-binding family member 2): (Adult, immunohistochemistry) PMID:21660475; (Adult, RNA in situ) PMID:21660475
- rbbp4 (retinoblastoma binding protein 4): (Adult, RNA in situ) PMID:29985950
- rnf2 (ring finger protein 2): (Adult, RNA in situ) PMID:29985950
- ror1 (receptor tyrosine kinase-like orphan receptor 1): (Adult, RT-PCR) PMID:30242697
- rp2 (RP2 activator of ARL3 GTPase): (Adult, RT-PCR) PMID:26134862; (Adult, western) PMID:26134862
- rspo1 (R-spondin 1): (Adult, RNA in situ) PMID:20349143
- slbp2 (stem-loop binding protein 2): (Adult, immunohistochemistry) PMID:30185624; (Adult, RNA in situ) PMID:30185624; 1 more
- slc6a8 (solute carrier family 6 member 8): (Adult, RNA in situ) PMID:20409172
- spsb1 (splA/ryanodine receptor domain and SOCS box containing 1): (Adult, RT-PCR) PMID:19184407
- spsb4a (splA/ryanodine receptor domain and SOCS box containing 4a): (Adult, RT-PCR) PMID:19184407
- stau1 (staufen double-stranded RNA binding protein 1): (Adult, immunohistochemistry) PMID:30103945; (Adult, expression assay) PMID:30103945
- vtg3 (vitellogenin 3, phosvitinless): (Adult, RT-PCR) PMID:28634081
- wnt5a (wingless-type MMTV integration site family, member 5a): (Adult, RT-PCR) PMID:30242697
- zfyve26 (zinc finger, FYVE domain containing 26): (Adult, RT-PCR) PMID:24967841
- znf711 (ZFX family zinc finger ZNF711): (Adult, immunohistochemistry) PMID:19117036

Structure: oocyte stage IV
Oocyte part of stage IV ovarian follicle. Stage IV oocytes are large and filled with noncrystalline yolky bodies.
Identifier: ZFA:0001568
Synonyms: mature oocytes; oocytes stage IV; Stage 4 oocyte
Parent terms: is a oocyte; part of ovarian follicle stage IV
